developmental and epileptic encephalopathy 119
Homo sapiens, Alliance of Genome Resources disease annotations

A developmental and epileptic encephalopathy that is characterized by global developmental delay, impaired intellectual development, microcephaly, autistic behavior, and seizures and that has material basis in heterozygous mutation in the RNU2-2 gene on chromosome 11q12.

Identifier: DOID:0051088
Synonyms: DEE119; RNU2-2 RELATED DISORDER
Parent terms: is a autosomal dominant disease; is a developmental and epileptic encephalopathy
Evidence codes: IAGP association of genotype and phenotype

Associated genes (1):
- RNU2-2 (RNA, U2 small nuclear 2): implicated, IAGP
